cardiac muscle tissue morphogenesis
Macaca mulatta, Gene Ontology annotations

The process in which the anatomical structures of cardiac muscle tissue are generated and organized.

Identifier: GO:0055008
Synonyms: heart muscle morphogenesis
Parent terms: is a muscle tissue morphogenesis; part of heart morphogenesis; part of cardiac muscle tissue development
Child terms with annotated genes: cardiac muscle tissue growth involved in heart morphogenesis (1); atrial cardiac muscle tissue morphogenesis (4); ventricular cardiac muscle tissue morphogenesis (30)
Aspect: biological process
Evidence codes: IBA biological aspect of ancestor; IEA electronic annotation

Genes annotated directly (1):
- MYLK2 (myosin light chain kinase 2): involved in, IBA; IEA

Genes annotated directly: involved in, IEA (7):
TTN, NOTCH1, TBX20, ZFPM2, ANKRD1, NKX2-5, ZFPM1

Further genes annotated to more specific terms (28):
- HAND1 (heart and neural crest derivatives expressed 1)
- MED1 (mediator complex subunit 1)
- LRP2 (LDL receptor related protein 2)
- NRG1 (neuregulin 1)
- MYBPC3 (myosin binding protein C3)
- PKP2 (plakophilin 2)
- MYL3 (myosin light chain 3)
- ENG (endoglin)
- FOXH1 (forkhead box H1)
- EDNRA (endothelin receptor type A)
- PROX1 (prospero homeobox 1)
- TNNT2 (troponin T2, cardiac type)
- BMP10 (bone morphogenetic protein 10)
- S1PR1 (sphingosine-1-phosphate receptor 1)
- MYH6 (myosin heavy chain 6)
- DLL4 (delta like canonical Notch ligand 4)
- NOG (noggin)
- ISL1 (ISL LIM homeobox 1)
- BMPR1A (bone morphogenetic protein receptor type 1A)
- TGFBR1 (transforming growth factor beta receptor 1)
- POU4F1 (POU class 4 homeobox 1)
- DSP (desmoplakin)
- TNNC1 (troponin C1, slow skeletal and cardiac type)
- SMAD7 (SMAD family member 7)
- TGFB2 (transforming growth factor beta 2)
- MYL2 (myosin light chain 2)
- RBPJ (recombination signal binding protein for immunoglobulin kappa J region)
- TGFB1 (transforming growth factor beta 1)
